Organism: Mus musculus
Source: Gene Ontology annotations
Aspect: molecular function
Evidence codes: IBA biological aspect of ancestor; IEA electronic annotation; ISO sequence orthology

Genes annotated directly (5):
- Acox3 (acyl-Coenzyme A oxidase 3, pristanoyl): enables, ISO; IEA
- Acaa1a (acetyl-Coenzyme A acyltransferase 1A): enables, ISO
- Acox2 (acyl-Coenzyme A oxidase 2, branched chain): enables, IBA; IEA
- Acaa1b (acetyl-Coenzyme A acyltransferase 1B): enables, ISO
- Acox1 (acyl-Coenzyme A oxidase 1, palmitoyl): enables, IBA; ISO; IEA

GO term: long-chain fatty acyl-CoA oxidase activity
Catalysis of the reaction: a long-chain 2,3-saturated fatty acyl-CoA + O2 = a long-chain (2E)-enoyl-CoA + H2O2.
Identifier: GO:0120524
Parent terms: is a acyl-CoA oxidase activity
